Organism: Mus musculus
Source: RegNetwork

Targets (4):
Zfp275, Zbtb39, Pcbd1, Tox3

Regulator: Asb15 (ankyrin repeat and SOCS box-containing 15)
